Organism: Homo sapiens
Source: GenCC gene-disease validity submissions

Genes (1):
- NKX2-1 (NK2 homeobox 1): definitive (autosomal dominant, ClinGen) PMID:8557195 PMID:11854318; strong (autosomal dominant, PanelApp Australia) PMID:10931427 PMID:26103969

Disease: NKX2-1 related choreoathetosis and congenital hypothyroidism with or without pulmonary dysfunction
Identifier: MONDO:0100520
